camp
Homo sapiens, Harmonizome dataset Phosphosite Textmining Biological Term Annotations

cathelicidin antimicrobial peptide. This gene encodes a member of an antimicrobial peptide family, characterized by a highly conserved N-terminal signal peptide containing a cathelin domain and a structurally variable cationic antimicrobial peptide, which is produced by extracellular proteolysis from the C-terminus. In addition to its antibacterial, antifungal, and antiviral activities, the encoded protein functions in cell chemotaxis, immune mediator induction, and inflammatory response regulation. [provided by RefSeq, Sep 2014] (NCBI Entrez Gene Database, 820)

Set type: biological term
Association: protein-biological term associations by occurrence of biological term in abstracts of publications describing phosphosite on protein
Measurement: association by text-mining

Genes (540):
PLIN1, MYLK, AAK1, GRIN2C, PRKCQ, KCNQ2, RGS13, RGS10, DSTN, AKAP9, ACLY, PKD1, GSTP1, NEFL, SPTAN1, GRK7, DRD1, STOM, PRKAA1, PPP1R12A, CACNA1C, SRI, FOXO1, CCND3, HES1,
VASP, CSF1R, LIMK1, DAXX, YAP1, MAPK9, ATF1, HDAC5, FYN, GRM7, STAR, MDM2, RHOA, GATA3, CAMK1, PTK2B, BDKRB2, STAT5A, RRAS, HSPB6, LCP1, CLDN5, RAB11FIP5, CACNG2, CTNND2,
JUN, NDUFA1, PDE8A, NSF, ARFGEF1, PDE10A, CHUK, SNCA, RFC1, KCNA3, BCAM, SDC2, H3-3B, REM2, WASF1, MAPK7, MAPK10, PRKCI, BTK, DMTN, ESR2, VIM, ABI1, L1CAM, MYBPC3,
RGS14, NCAM1, NTRK1, PTPN7, GRM1, OPRD1, CAMK4, PPP1R2, CAD, ANXA2, MAPT, PFKFB2, TIAM1, GATA4, RASGRF1, TNNI3, NDE1, PPP1R1A, GABBR2, RELA, NR5A1, STK4, SCN2A, STMN3, NGFR,
VDR, HDAC2, PPP1R1B, SYN1, MAPKAPK2, ARRB1, RYR1, PKLR, TOM1L1, GLRB, FGF2, PDE3A, SCN5A, CKAP4, ADRB3, MAP2, APP, PTPN6, CRMP1, DIAPH1, GRIK1, PPP1R9A, ATF7, TRPV5, AANAT,
NSMF, PA2G4, NEUROD1, IRS2, SMURF1, STXBP2, CHEK2, STX1A, PSMC5, RARA, CARM1, SYT12, MYL2, TFAP2A, KCNJ3, MAP3K7, GKAP1, GJA1, IKBKB, AKAP13, BAD, MAP2K2, RB1, COX4I1, CAPN2,
CAMK2A, SRC, SIK2, GJD2, SYN3, DYRK1A, HMGN2, FOXO6, KCNA2, NME1, CFTR, SLC14A2, ARPP21, KSR1, KCNK3, TRPC5, KCNK2, BCL2, CSNK1D, ELK1, MYOM2, DNM1, CNR1, COX5A, SIPA1L1,
SLC12A5, MARCKS, CHCHD3, SPTBN1, ATP6V1A, RASGRP2, LRP1, EGFR, MECP2, SRF, HOXB6, TAL1, PTH1R, SLC2A4, PDE4B, RAC1, SORBS3, FMR1, GABRA4, PPP1R9B, WASL, PLN, RAF1, DRD2, PPARA,
BRAF, TRPV1, FLNA, CREB1, RPH3A, ARHGAP35, GPLD1, MAPK14, PPP2R5D, CPEB1, PIP5K1C, NCKIPSD, GFPT2, AURKA, POU1F1, PAH, GABBR1, SIK3, ADRA2A, SLC23A2, CAMKK1, PRKCD, KCNK9, SYN2, ETV1,
MSN, MITF, CYP2E1, AQP5, ATM, LRP6, SLC9A3, GFPT1, PTK2, PRKAR1A, MAP1B, SOX9, STK38, SCN8A, AQP2, KCNQ1, SLC1A2, BASP1, DPYSL3, GABRB2, ATP1A1, PLCG1, INSR, ITPR2, ADCY3,
MAP2K1, XRCC6, FXYD1, PRKD1, CLDN3, CRHR1, REM1, EPS8, KCNB1, CA9, SLC24A2, RPS6KA1, ITPR1, GNB1, NCOA1, KRT18, SNPH, YWHAZ, NDRG2, PLCL1, TFAM, TEAD1, CHRNG, PDE3B, LIPE,
HDAC4, RAP1GAP2, RPS6KA2, RRN3, PRKCB, PKD2, ASIC1, PRKCZ, PTEN, MYOCD, GEM, EIF4EBP1, DBN1, GPHN, CLNS1A, NR3C1, STXBP5, ESR1, RAP1A, CREBBP, TP53, GABRG2, ENAH, RET, SGK1,
GSK3A, GRK1, DNM1L, CYCS, CGB3, HDAC6, OPRM1, TPH2, VAMP2, HCN2, SLC8A1, GNMT, PGAP3, ADD1, ARHGEF7, CDK16, DLG1, SNAP25, GRIN2A, CREM, CYP3A4, CRTC1, CEBPB, CUL5, NOXA1,
STMN2, GSK3B, ATF2, GRIK5, KCNJ1, PPP1CA, AKT1, GABRA1, EIF2S1, CACNA1B, GRIK2, KRT8, EZR, FLRT1, IRS1, NR5A2, SLC10A1, STAT5B, DRD4, ACACA, BRSK2, PAK2, STK11, PAK1, PDE4A,
CTNNB1, KLC2, LIMK2, CFL1, LRRK2, MLXIPL, TSPYL2, HTR1B, NTRK2, SIK1, PHACTR3, GAP43, RIMS1, PDE11A, SNAPIN, CALM1, FOS, MAPK1, MEF2D, CLCN3, PPP2CA, DTNB, HNRNPA1, STMN1, NEDD4L,
MAPK8, PLCB3, PTGIR, DPYSL2, SF3B1, PI4KB, SCNN1G, MTOR, GCM1, NOS1, SCNN1B, NFKB2, HSPB8, UHRF1, NOS3, H3C1, PLA2G4A, CAV1, DPM1, PJA2, GABRB1, ERBB2, PRKAR2A, PRKAA2, RPS6KB1,
PDE4D, HTT, ABCC8, WT1, CEACAM1, KCNJ6, PSEN2, STK24, MC2R, TBXA2R, EEF2, OPRL1, MYL9, PLCG2, GRIA2, NFE2, YWHAH, CRK, ITPKA, MBP, GRIN1, EIF4G3, NF1, MC4R, ITPR3,
CDC25B, SIRT2, NDEL1, KCNMA1, NFE2L2, TAOK2, ADCY8, TIAM2, PPP1R3A, PHOX2A, DYNLT1, IGF1R, HSPB1, EVL, PRKACA, PLK2, GRIA1, TH, CHRNA7, EPHA3, RPS6KA5, MAP3K5, MARK2, PDE5A, PTPN5,
SF1, PRKCG, PARD3, ADRB2, MAPK3, GRIN2B, PDZK1, RAP1B, PIK3R1, GRIP1, ARHGAP33, ARHGDIA, WEE2, GABRB3, PIK3CG, NKX2-1, AKT2, KCNH2, PRKACB, PFKFB1, VTN, TFPT, CRIP2, COL4A3, PDGFRB,
HNF4A, PDC, PRKCA, KCNAB2, KCNJ5, FOXO3, SEC14L2, KALRN, AMPH, CDK1, GRM5, NHERF1, ITGB3, DLGAP1, PRKAR2B, DLG4, NRGN, SLC4A4, IQGAP2, CYP17A1, NFKBIA, ITGA4, HCN4, BRSK1, CACNA1D,
SUFU, GJB1, GRIA4, MYOM1, TPPP, DYRK3, CSK, GP1BB, KCND2, STAT3, PDIA3, CACNB2, PACSIN1, RRAD, GNAZ, LASP1, VCP, CAMK2B, ADD2, GRIA3, GYS1, CRTC2, CHRNA4, KCNN4, MAP3K11,
PKN1, RAB3IP, PIN1, STXBP1, TRPC7, EEF2K, PANX2, PPP1R14A, RYR2, PPP1R14D, GRM2, DCX, GSTA4, RPS6, DAB1
